Organism: Caenorhabditis elegans
Source: WormBase anatomy annotations

Genes expressed here (55):
- act-1 (Actin-1): WBPaper00002044
- ama-1 (DNA-directed RNA polymerase II subunit RPB1): WBPaper00002044
- cdc-25.1 (M-phase inducer phosphatase cdc-25.1): WBPaper00005294
- ced-7 (ABC transporter ced-7;ABC transporter domain-containing protein): WBPaper00003091
- cep-1 (Transcription factor cep-1): WBPaper00057093
- cgh-1 (ATP-dependent RNA helicase cgh-1): WBPaper00004905
- cpb-1 (Cytoplasmic polyadenylation element-binding protein 1): WBPaper00060886
- daf-18 (Phosphatidylinositol 3,4,5-trisphosphate 3-phosphatase and dual-specificity protein phosphatase daf-18): WBPaper00035407
- dao-5 (Nucleolar protein dao-5): WBPaper00041268
- gcna-1 (Germ cell nuclear acidic-1 protein): WBPaper00060301
- gem-4 (Nicotinic receptor-associated protein 1): WBPaper00006177
- gld-1 (Female germline-specific tumor suppressor gld-1): WBPaper00002610
- gld-4 (Poly(A) RNA polymerase gld-4): WBPaper00033036
- glh-1 (ATP-dependent RNA helicase glh-1): WBPaper00041419
- glp-1 (glp-1/Notch intracellular domain): WBPaper00002044
- gpa-16 (Guanine nucleotide-binding protein alpha-16 subunit): WBPaper00005822
- heri-1 (Chromo domain-containing protein): WBPaper00055642
- hlh-2 (Helix-loop-helix protein hlh-2): WBPaper00002826
- hrde-2 (Protein hrde-2): WBPaper00059606
- hsp-90 (Heat shock protein 90): WBPaper00002044; WBPaper00006057
- htp-1 (HORMA domain-containing protein): WBPaper00060886
- htp-3 (HORMA domain-containing protein): WBPaper00037950
- ife-3 (Eukaryotic translation initiation factor 4E-3): WBPaper00056833
- ima-2 (Importin subunit alpha-2): WBPaper00005484
- klp-18 (Kinesin motor domain-containing protein): WBPaper00006197
- let-502 (Rho-associated protein kinase let-502): WBPaper00006149
- lin-26 (Transcription factor lin-26): WBPaper00050698
- lsl-1 (C2H2-type domain-containing protein): WBPaper00062587
- mcm-4 (DNA replication licensing factor mcm-4): WBPaper00037904
- mdf-1 (uncharacterized protein): WBPaper00031557
- mel-11 (cGMP-dependent protein kinase interacting domain-containing protein): WBPaper00006149
- mes-2 (Histone-lysine N-methyltransferase mes-2): WBPaper00003144
- mes-3 (Polycomb protein mes-3): WBPaper00005019
- mes-4 (Histone-lysine N-methyltransferase mes-4): WBPaper00005301
- mes-6 (Polycomb protein mes-6): WBPaper00003145
- mip-1 (HTH OST-type domain-containing protein): WBPaper00061596
- mom-2 (Protein mom-2): WBPaper00038522
- nos-1 (Nanos-type domain-containing protein): WBPaper00003762
- nos-2 (Nanos-type domain-containing protein): WBPaper00003762
- nos-3 (Nanos-type domain-containing protein): WBPaper00003692
- pal-1 (Homeobox protein pal-1): WBPaper00040986
- pan-1 (P-granule-associated novel protein 1): WBPaper00040830
- par-1 (Serine/threonine-protein kinase par-1): WBPaper00002189; WBPaper00056302
- par-2 (RING-type domain-containing protein): WBPaper00002581
- pcn-1 (Proliferating cell nuclear antigen): WBPaper00066425
- pie-1 (Pharynx and intestine in excess protein 1): WBPaper00002527; WBPaper00003175
- rec-8 (Meiotic recombination protein rec-8): WBPaper00037950
- set-2 (Histone-lysine N-methyltransferase set-2): WBPaper00005020
- spn-4 (RRM domain-containing protein): WBPaper00005822
- sun-1 (Sun domain-containing protein 1): WBPaper00006526
- tln-1 (FERM domain-containing protein;I/LWEQ domain-containing protein;Talin central domain-containing protein): WBPaper00050698
- vab-1 (Ephrin receptor 1): WBPaper00035407
- vbh-1 (RNA helicase): WBPaper00041165
- wago-4 (Argonaute protein wago-4): WBPaper00054570
- xnd-1 (X chromosome NonDisjunction factor): WBPaper00048566

Genes expressed here: WBPaper00045691 (5):
- inx-14 (Innexin-14)
- inx-21 (Innexin)
- inx-22 (Innexin)
- inx-8 (Innexin-8)
- inx-9 (Innexin)

Structure: Z3
Germ line precursor cell
Identifier: WBbt:0004575
Parent terms: is a germline precursor cell; is a embryonic cell
